Organism: Mus musculus
Source: Alliance of Genome Resources disease annotations
Evidence codes: IEA electronic annotation

Associated genes (1):
- Fbxo28 (F-box protein 28): implicated via orthology, IEA based on FBXO28 (Hsa)

Disease: developmental and epileptic encephalopathy 100
A developmental and epileptic encephalopathy characterized by onset of variable types of seizures in the first months or years of life preceded by global developmental delay that has material basis in heterozygous mutation in the FBXO28 gene on chromosome 1q42.
Identifier: DOID:0070386
Synonyms: DEE100; early infantile epileptic encephalopathy 100; FBXO28-RELATED CONDITION
Parent terms: is a autosomal dominant disease; is a developmental and epileptic encephalopathy
